Disease: corneal neovascularization
Species: Mus musculus
Database: Rat Genome Database disease ontology annotations
Description: New blood vessels originating from the corneal veins and extending from the limbus into the adjacent CORNEAL STROMA. Neovascularization in the superficial and/or deep corneal stroma is a sequel to numerous inflammatory diseases of the ocular anterior segment, such as TRACHOMA, viral interstitial KERATITIS, microbial KERATOCONJUNCTIVITIS, and the immune response elicited by CORNEAL TRANSPLANTATION.
Identifier: DOID:11382
Synonyms: Corneal Angiogenesis; Corneal Neovascularizations
Parent terms: is a corneal disease; is a keratitis; is a Ocular Neovascularization
Child terms with annotated genes: Warburg-Cinotti Syndrome (1)
Evidence codes: IDA direct assay; IEP expression pattern; IMP mutant phenotype; ISO sequence orthology

Genes annotated directly (20):
- Agt (angiotensinogen): IEP PMID:18829859
- Agtr1a (angiotensin II receptor, type 1a): IMP PMID:18829859
- Ccr2 (C-C motif chemokine receptor 2): IMP PMID:12827053; IMP PMID:19421039
- Ccr3 (C-C motif chemokine receptor 3): IEP PMID:20610836
- Ccr5 (C-C motif chemokine receptor 5): IMP PMID:12556387
- Cd36 (CD36 molecule): IMP PMID:17003426
- Cx3cr1 (C-X3-C motif chemokine receptor 1): IMP PMID:18322241
- Fas (Fas cell surface death receptor): treatment, IMP PMID:12506060
- Fgf2 (fibroblast growth factor 2): ISO PMID:11437330; ISO from CTD PMID:9301478
- Flt1 (FMS-like tyrosine kinase 1): treatment, ISO PMID:19647313
- Il17a (interleukin 17A): treatment, IMP PMID:22379030
- Il1rn (interleukin 1 receptor antagonist): treatment, IMP PMID:12202509; ISO PMID:10359324
- Itgav (integrin alpha V): ISO PMID:10664059
- Kdr (kinase insert domain protein receptor): treatment, IDA PMID:18263815; IMP PMID:21691137
- Muc4 (mucin 4): ISO PMID:17169838
- Pecam1 (platelet/endothelial cell adhesion molecule 1): IDA PMID:21719569; IDA PMID:22553751
- Pparg (peroxisome proliferator activated receptor gamma): treatment, IMP PMID:17625041
- Serpinf1 (serine (or cysteine) peptidase inhibitor, clade F, member 1): treatment, ISO PMID:19596319
- Tnfaip6 (tumor necrosis factor alpha induced protein 6): treatment, ISO PMID:20837529
- Vegfa (vascular endothelial growth factor A): IEP PMID:21325621; IMP PMID:22467572; ISO from CTD PMID:9301478

Further genes annotated to more specific terms (1):
Ddr2
